Organism: Rattus norvegicus
Source: Gene Ontology annotations
Aspect: biological process
Evidence codes: ISO sequence orthology

Genes annotated directly (1):
- Foxb1 (forkhead box B1): involved in, ISO

GO term: mammillothalamic axonal tract development
The progression of the mammillothalamic axonal tract, from its formation to the mature structure. The mammillothalamic tract is the collection of axons that connects the two major subdivisions of the diencephalon (hypothalamus and thalamus) and closes the diencephalic circuit.
Identifier: GO:0061374
Parent terms: is a animal gross anatomical part developmental process; part of mammillary axonal complex development
